NR5A2 (nuclear receptor subfamily 5 group A member 2)
Homo sapiens, ChEA3, ReMap ChIP-seq library

Content: genes near the strongest ChIP-seq peaks of the factor, merged over experiments

Putative targets (1446):
ZNF217, RNU6-450P, MIR21, MT-ND3, MT-TR, MT-ND4L, MT-ND4, MT-TH, MT-TS2, MT-TL2, MT-ND5, MT-TG, MT-CO3, MT-ATP6, MT-ATP8, MT-TK, MT-CO2, MT-TD, MT-TS1, RNU7-14P, MT-ND6, MT-TE, MT-CYB, MT-CO1, MT-TY,
MT-TC, MT-TN, MT-TA, MT-TW, MT-TT, MT-ND2, MT-TP, MT-TM, MT-TQ, MT-TI, MT-ND1, MT-TL1, NCOA3, MT-RNR2, MT-TV, RNU6-563P, MT-RNR1, MT-TF, MIR3616, RNU6-497P, PARD6B, BCAS1, PPM1D, LINC02288, MIR4756,
RIPOR3, IRF2BPL, MIR1208, ZMYND8, MIR548H2, RNU1-108P, TXNIP, MIR320B1, PSMD6, SEMA4B, NHERF1, MIR3615, TXNRD1, TM4SF1, TM4SF1-AS1, BRIP1, RAD51C, RNU1-52P, BACH1-AS1, TEX14, IGSF3, CALML5, RNVU1-34, RN7SL346P, MIR4505,
MIR4429, GABPB2, CDC42SE1, LINC00592, LINC02874, INPP5J, TSPEAR, PSMD6-AS1, KCNK15-AS1, KCNK15, RNA5SP84, DNAJC5B, RARA, MIR5093, RNU6-1336P, XBP1, NAT9, TMEM170A, SLC38A12, PPP1R15B, KRT18, KRT8, LINC02289, PLA2G3, SELENOM,
BACH1-IT2, ETNK2, CPLX3, MLLT11, RNU5B-1, LINC02868, GRHL2, CRISPLD2, GET4, ACSS1, DOK7, PARP16, CELF3, ESR1, C1QTNF6, REN, KRT7, CHCT1, CLMB, ZNF740, PSMD6-AS2, CSAD, ITGB5-AS1, BAHCC1, UMODL1,
RNU5A-1, MIR6882, LMAN1L, TUBD1, TFF1, RPS6KB1, PRM1, FANCE, RN7SL445P, ERLNC1, IL2RB, ULK3, IL20, IL24, MIR4740, MLXIP, CDC42EP4, HJV, KRT80, MYO5C, TBC1D30, CCR7, MIR554, IDH2, IDH2-DT,
LINC01999, LINC02324, CCN5, BCAS4, CHST15, LINC02067, RNU7-74P, S100A11, RNFT1, RNFT1-DT, SELENBP1, LINC00111, TRIM37, TUFT1, RIIAD1, DNPEP, CHST6, LINC01132, TBX2, IQCJ, TMEM105, TFF2, RN7SL563P, MIR548O, NAALADL2-AS3,
ELF3-AS1, PRM2, LINC00992, TTC39A-AS1, NAALADL2-AS2, GPR37L1, TMPRSS11F, ABCC5-AS1, RNU7-13P, ARHGAP40, BMP7, ARPIN, ZNF710-AS1, RNF223, ARPIN-AP3S2, PFDN4, AMBP, LINC00536, RN7SL473P, STMN3, RTEL1, RTEL1-TNFRSF6B, C1orf56, SNORD125, SDC4,
RN7SL600P, RN7SKP289, EVL, LINC01754, MIR3194, BDKRB2, MIR365B, MIR4725, KIF3B, MIR6843, TLE3, RAPGEF3, ORAI2, RNU6-662P, MIR3925, SSNA1, ANAPC2, TNS3, S100A14, ATP2B4, TMTC2, MIR3928, SNORA11B, RNF185, ANKRD35,
S100A1, RNU6-1020P, MIR326, NCAPH, TPRN, HEXIM1, CLU, PRM3, VPS37C, LINC01987, POLA2, CPNE7, IL34, RN7SL800P, RNU2-28P, TMEM203, ANKRD13D, NDOR1, ELF3, TBX2-AS1, LINC01970, LINC02875, VSX1, IKBKG, RN7SL51P,
KRT7-AS, MSRB2, MRPL21, IGHMBP2, SNORD68, GDF15, EHF, CRABP2, PITPNM3, CENPA, SLC35F6, MESP2, KCTD14, RNU4-51P, ASS1, CAMK2G, NBPF1, AGPAT2, CSRNP1, JUP, TSKU, TBX4, RPL10A, TVP23A, RN7SL215P,
CALML3, LINC02442, POLR3GL, RPL13, MIR6822, MIR548AM, MESP1, PADI3, ANKRD34A, KRTAP10-12, LGI3, SFTPC, RNU1-103P, PLCD3, PDZK1, TNK2, TNK2-AS1, S100A16, SNORA24B, EPB41L4B, ALDH2, REEP4, MIR7111, SULF2, ABCC5,
SYNJ2-IT1, S100A13, LINC00311, ACSBG1, ADAMTSL4-AS1, SPINK4, ACBD4, SUSD3, RN7SL297P, TRAF1, TOP6BL, LINC01348, CCDC159, KRT86, BHLHE40-AS1, HM13-AS1, RNU6-384P, IL20RB-AS1, CALML3-AS1, ARRB1, RNU6-1051P, BCAR1, LINC00482, F12, SYS1,
RNU11-6P, BHLHE40, MIR6775, JPH2, SSTR3, ATOX1, G3BP1, LINC01217, TMEM217, TBC1D22B, CCNO, MCIDAS, SYS1-DBNDD2, RNU6-193P, A4GALT, EXOSC5, BCKDHA, RAB3D, PLEKHA6, RN7SL448P, CHTOP, MIR342, GRK6, CFDP1, TMEM205,
MIR151B, SSH3, SH2D3A, TMEM210, HEXIM2, MIDEAS, LNX1-AS2, NIBAN2, DRAIC, LINC00974, TNP2, HBP1, EPS15L1, C3orf18, KCNS3, LINC00572, THSD4, GPRC5A, PRLR, HEMK1, ARRDC1, SEC14L5, MIR3150BHG, G6PD, ANGPTL4,
KRTDAP, MIR3150B, MIR4257, RN7SL30P, MIR9-3, ARRDC1-AS1, REEP5, MIR633, LINC00184, EHMT1, TET3, RN7SL398P, LINC01978, MIR629, PPM1K, NR2C2, RNU6-304P, PLEKHF1, PRICKLE2-AS3, RN7SKP133, KCTD3, FGD5-AS1, BMP1, KRT19, DNAJC17,
ZFYVE19, LRTM2, LDHD, MIR3189, RNF185-AS1, APOA4, APOC3, APOA1-AS, RNU7-111P, PI4KA, MIR4999, LEO1, RN7SL121P, TSC22D4, SPACDR, CABP7, RN7SL381P, SNAP29, LRRC26, PFN3, BCAS3, PGLYRP2, LINC02412, MIR6740, RNU6ATAC11P,
ODC1, LINC02038, MCL1, JARID2-AS1, JARID2, RAB11B, BFSP2-AS1, SIAH2-AS1, RNF208, ATOH8, RHOB, MIR1266, CYP24A1, RNU2-13P, CCDC117, LINC01925, RN7SL67P, ZMYND19, MIR3621, FXYD4, PPL, SPTBN2, USP32, KCNJ15, RNU6-446P,
DLGAP4-AS1, TGIF2, TGIF2-RAB5IF, MIR4513, SYT12, FCN2, RAB11B-AS1, RNU6-42P, INSYN1-AS1, LINC02905, APOA1, DGUOK-AS1, ESRRG, ADAMTSL4, CDC6, PEF1, CYSRT1, ITPRIPL1, SLC6A17, RNF224, SALL4, INSYN1, RNA5SP85, ABCC3, HDAC11-AS1,
HDAC11, FA2H, LINC01805, RNU2-58P, RNU6-847P, XPNPEP1, DNAJB12, LPIN2, VANGL1, RN7SL308P, SNORA80B, HDAC5, IRF2BP2, SIAH2, RNU6ATAC7P, LINC00885, LINC01716, KISS1, RNA5SP475, RNU6-143P, RNA5SP89, TBL1X, PANK3, COG7, STARD13,
LINC02466, AP3S2, RNU6-758P, CSNK1D, AQP3, BMF-AS1, LINC02582, LAPTM4A, LINC02465, RNU1-88P, MIR126, VAV1, RNU6-393P, RN7SL342P, RAD9A, BCL3, TNRC18, SYNJ2, ZNF281, PPP1R13B-DT, RN7SKP220, RARA-AS1, TRIP10, OSER1, PPP1R13B,
YIPF2, SLC38A10, TIMM29, SMAD7, HR, HES1, MIR766, OSER1-DT, ENO1, RNU6-623P, SHISA9, GPR108, LINC01271, KIF12, GRK2, DCP2, MDM4, MIR2278, RNU6-112P, ENO1-AS1, NECAB2, SCAANT1, PIK3C2B, TSACC, FAM3A,
CIPC, COLEC12, ITGA10, CBX4, LINC01977, RN7SL237P, ASB13, RNU6-739P, MIR1289-2, SACK1B, DES, MIR6791, MYB-AS1, MYB, CRY2, DSCR8, CSK, LIMK2, RNU6-929P, DSCR4, NYAP1, NUAK2, TLCD5, KRT83, LIX1L,
YPEL2, PIEZO1, SLC34A3, PYROXD2, MIR1287, RNA5SP308, RNU6-1278P, NEIL2, KRT15, LEMD1, MIR135B, RN7SL472P, CALR3, MIR9-3HG, RNVU1-6, C19orf44, ST8SIA6-AS1, ARHGAP26-IT1, RASAL3, CD160, OSBPL9, S100G, RASL10A, LINC01719, DEGS2,
SLC48A1, MOCS2, MRPS23, HM13, MBOAT1, PNMA1, MIR193A, MIR454, GPR132, RNA5SP124, SLC6A6, BNIPL, BLACAT1, NES, LINC01979, PLPPR2, HGFAC, GSTA3, VHLL, RN7SL12P, RN7SL531P, PPP1R14D, KTN1-AS1, KTN1, CHEK2,
HSCB, RNU6-1101P, ATP13A3, ADIG, RN7SL356P, CMBL, CCDC167, LINC02520, FCN1, RN7SL606P, YPEL3, TBX6, ALDOA, PPP4C, AMIGO2, B9D2, AFTPH, LINC00544, C6orf132, GUCA1A, REL, ID1, SCAMP2, ARL8A, PCED1B,
RELA, RN7SL309P, REL-DT, KIN, ATP5F1C, CBX8, CBX2, CTSD, TAF3, FAIM2, FOXP4-AS1, FOXP4, LINC02298, LINC00330, SPPL2A, BMF, SPTSSB, RPLP1, KANK3, RNU2-11P, DSCAM-AS1, PDLIM5, HTR3D, OFCC1, HERC5,
INSIG1, LINC02205, GGT7, ACSS2, RNU2-4P, FLG2, TMEM150C, OSGIN1, EFNA1, RN7SL261P, CASQ2, RCE1, LRFN4, PCED1B-AS1, ARK2N, KCNC4-DT, ACP6, TAF1B, FCMR, RN7SL636P, MATN4, LINC00628, LMCD1-AS1, MIR6829, IFITM10,
RNU6-1218P, MIR3193, LINC01878, SPATA32, CYP4F22, TREH, MIR6716, RNU6-430P, SEMA4C, ANKRD39, ANKRD23, MED24, SNORD124, MIR6884, THRA, GLMP, GNB1L, RTL10, MIR6880, MIR4489, LINC00910, RNA5SP74, STXBP1, ENTPD6, HSPA9,
SNORD63, RNU7-34P, RNU6-185P, DIPK1B, MIR6510, MPI, LRRC25, C3, ATF7, LINC02354, RFX5, RNU6-1111P, BBS1, DPP8, LINC00940, WBP4, LINC01767, CAMP, POC5, MTF2, LINC02513, LINC01446, PARP6, MPZL3, SAMD10,
RNU4-2, RBM25, TARS2, CAND1, LINC01550, TRIAP1, TDRD5, IGFBP5, ZNF821, TRGJP, RNVU1-22, TPGS1, IRF9, SGMS2, VPS72, ZNF180, GATC, FLYWCH2, LINC01213, HMGA1, CEACAM7, TEF, MIR1915HG, LPP, RSBN1,
HOMER2, HIPK1, TMEM18, INHA, PLA2G4E-AS1, BAZ2A, NUP62, RPS14, TNFRSF10A, ZNF354A, VPS26C, STARD4, SLITRK6, STX16, BECN1, S100A8, GSTA4, LINC01562, ZNF696, ZNF461, OGG1, ACACB, ELF1, MLX, SOAT1,
SRI, CYB5B, PRPF18, RAMAC, CA13, VTA1, PTGES2, GNMT, ZWILCH, MIR6070, KIAA1191, AP3B2, GABARAPL2, ZNF331, LINC01975, TTC38, DDIT4, LDAH, CYP4F11, DKKL1, UBR2, CXCL8, F7, NDUFA7, RPS28,
SFN, PIK3R3, HYAL3, STT3A-AS1, STARD4-AS1, NR2F2, PTGES2-DT, CHRM1, TMEM14C, CDC73, NAA50, C2CD2L, NAA80, RAB28, MSLNL, ADARB1, ADIRF, DDX41, PNLIPRP1, LINC01004, SPATA9, DHX9, TNFSF13, YIF1A, MDM2,
VIRMA, EHD4, RNU4-77P, STX16-NPEPL1, DET1, C1QTNF9, RBIS, HSDL2, IL4I1, LINC02385, EEF1AKMT2, RHOBTB2, ZSCAN2, PHB1, TBC1D17, TSPAN1, ZNF485, SCARA3, TSFM, BCL7C, HIPK1-AS1, UAP1, LINC00520, ACP3, VIM-AS1,
RNU6-710P, TRAF4, SNORA59A, ATP6V1A, MIR145, PDCD2, MIR759, ATXN7L3B, TECPR1, ZDHHC12, ALDH4A1, ECI1, ABCA12, ANAPC7, DMRT2, MGP, MAD2L1BP, CYP3A43, PEX39, STRN3, IGSF9, MIR4309, KCNK2, FRAS1, FANCL,
RBPJL, STC1, TMPRSS3, GINM1, PLD2, IP6K1, PCNX4, MIR3178, LINC02348, LINC01701, BRI3, ZNF76, RBMX, TACR1, PKP1, LAMB3, GALNT10, BLTP3A, TSPAN17, H2BC11, MIR1915, C3orf49, SLC25A28, THRSP, SYCN,
BRI3BP, RHOH, PLA2G4B, LINC02186, SLC25A45, PGLS, CSDE1, BATF, SNORD61, RBM47, MFAP4, LINC01629, RN7SL68P, MIR4776-1, MIR6773, TEAD2, LPP-AS2, POP7, LINC01144, SPINT1-AS1, SPINT1, GTPBP2, A2ML1-AS2, VILL, LINC01775,
GSTP1, TRIP6, PABPC4L, TMEM177, LSMEM1, H2AC11, KCNC4, MMRN2, RNF11, BTBD9-AS1, DEPTOR, FAT2, SNORD63B, CEP15, CDH23-AS1, ASIC3, VAPA, BACH1-IT1, TMEM134, STT3A, CALHM2, TTC39A, FDPS, ATP5MC2, TRAF5,
PRPF6, EFNA3, VIPR1, SPATS2L, TRAPPC9, ATF5, NR2F2-AS1, CEMP1, KBTBD2, PRSS27, LINC00297, EGR1, AQP5, CTF1, TKTL2, GUCA2A, MIR95, RNU4-1, RNU6-90P, PNKP, LRSAM1, NME3, LGALS3, TMT1A, ARL6IP5,
SORCS2, UNC5A, CTNNA1, KLF6, MIR587, RPL12, ZSWIM5, NANOS1, AKT1S1, RN7SL634P, TRIM7, KMT2E, BEND3, RNU4ATAC14P, SNORD18A, MIR762, TANK, CCDC26, MAT1A, VGLL4, MYL6B, PLXNB2, ITGB7, ZBTB7B, LINC02278,
MIR6737, MIR5581, NACA2, HCN2, SH3TC1, B3GNT6, NDST1-AS1, NDST1, ODAM, KMT2E-AS1, KEAP1, RNU6-910P, PTK6, CLPSL1, RNU6-171P, PPP2R5C, LINC02464, SOCS1, RN7SL553P, MIR5684, RNU6-648P, ADM, MIR181A1HG, LDHA, CEACAM5,
LZTS2, MTRNR2L1, PLIN5, ENTPD2, GNS, MIR8085, DUSP2, LINC01750, PTPA, BTBD19, IGDCC3, RAB24, AP4S1, DCAF4, CTNNA3, LINC00870, MIR6875, SNORD16, TGFB3, ROPN1B, PRELID1, PLGRKT, OGFR-AS1, LINC00659, MRGBP,
OGFR, COL9A3, MIR6792, TAOK3, FERMT3, CFAP53, GLG1, MIR661, HID1, HID1-AS1, CDR2L, MRPL58, LINC01503, CRAT, PER1, HSPA4, ZDHHC16, RNU6-886P, MIR6744, VDR, SCIMP, RNU6-609P, MSMB, HIF3A, VIM,
MIR922, MIR6071, MIR143, CLDN9, EXOSC1, RNU6-487P, CNNM3-DT, MIR3127, CNNM3, NAA38, KDM6B, TMEM88, CYB5D1, CHD3, FREM2, MAGI3, DDIT4-AS1, AGAP11, TUSC8, ANKRD2, BTBD2, ELN-AS1, RNU6-19P, HACD3, ZBTB43,
FOXN2, MIR646HG, SNORD127, KCND3, TMEM151A, LRRC72, C20orf181, TJP3, RAB36, OVOL1-AS1, CACNB3, TANC2, PCDHGC3, GRHL1, MIR4654, RNA5SP383, PIP5K1A, MTA2, FRAT2, OBSL1, RNU6-435P, CALCB, INHBB, TRGJP1, HEY1,
ASPG, MLIP, RECQL4, HAPLN2, SNORD18B, A2ML1, JUNB, CFLAR, VPS54, MRPS34, RSPH14, PTGES, HMCN2, RNU1-47P, PYGB, EME2, HDGFL3, FOXN4, LRRC14, MIR4750, ADIRF-AS1, MIR138-2, LINC01607, PRRT3, MIR4648,
PIP4K2A, NWD2, RNU6-733P, IL10RB, RNU6-1045P, SYDE2, DOCK1, RN7SL454P, IL10RB-DT, LINC01100, MIR549A, NRTN, RNU6-351P, SCRN2, MIR4692, PTGS1, FPR1, MIR4751, GPRIN2, RN7SL259P, RN7SKP269, CLRN1-AS1, LINC00382, LINC02059, KCNIP3,
RABL6, SENP3, MPP2, ARL10, SCNN1B, RBMS3-AS1, NUDT14, CPB2, CARM1, RNU2-23P, FGD5, MIR6836, SETDB1, DHX37, S100A10, COL18A1-AS1, RNA5SP279, LINC01559, SNORD18C, RNA5SP276, TUT1, EEF1G, MIR6747, AHNAK, PPP1R9B,
CHST12, CLEC19A, SACK1A, LRG1, CD320, KRT2, LINC01730, TNNT2, SIVA1, DPH7, LINC00092, CHSY1, LINC02912, CREB3L4, DYNLT4, KCNC1, MIR5707, C2CD4D, RN7SKP194, TTC7B, NAA25, HDAC7, CAP2, SLC26A9, MIR6835,
LRFN3, FRMD8, ESRP2, LINC01003, TNRC6B, MIR199A1, P3H4, CD7, TFAP2A, SLC12A3, CRYGB, RNU6-608P, KAT6B, MIR548AA2, FKBP10, RNU6-1140P, LINC01479, SLC35A3, PCP4, MIR301A, EPPK1, KCNN4, RTL1, AQP6, SEMA3F,
RN7SL633P, DDA1, QDPR, CLRN2, NTSR1, IPPK, KRT85, VCAN-AS1, CCDC183-AS1, SNORA65, TRGJ1, STK11, LINC00886, MIR136, VWC2L, LINC00686, NTRAS, SLC39A1, RNA5SP321, PIK3R2, RPEL1, RNU4-75P, LINC02185, C2CD2, PEX11B,
HPCAL1, LTA4H, PLA2G4E, NAIF1, SLC25A25, LRP5L, BIK, PSMB4, TEAD3, FOXJ3, PKDREJ, MIR432, LINC02274, RNU6-333P, PALLD, RBL2, LINC00208, ZNF652, RNU6ATAC33P, KPNA4, AVPR1B, LINC01714, NXPH3, TMEM92, RADIL,
RNA5SP137, MIR4790, LINC01022, MIR6757, SIGLEC15, SENP3-EIF4A1, GLTP, SIDT1, LINC-ADAIN, CD55, ZHX2, MIR548Q, TM4SF19, PHF20, MIR6769B, LINC02532, RNA5SP143, SCARNA5, ABHD8, PSMD4, HGH1, MIR5692B, SMYD3-IT1, LINC02344, RN7SL132P,
RAPGEF5, RN7SL302P, RNF34, PLEKHA7, TM4SF19-DYNLT2B, FBRSL1, KRT3, CA4, CHTF18, VSTM2L, CDH1, OR1M1, H3-5, HAAO, RN7SL104P, TANC1, PDGFB, EPCAM, CRIP1, RORC, LINC02323, STEAP3, ANAPC5, MIR135A2, PRLHR,
SYCP2L, MIR5009, C1orf21, C5orf15, BCAM, ARID3B, SEMA3F-AS1, MIR4801, RN7SL415P, B4GALT1-AS1, ADGRB2, LINC01165, PRELP, BOD1L2, SIDT2, MIR3164, RNU6-667P, CALCOCO2, RPUSD1, AMPD3, CRTC2, MIR6784, IGFBP4, ASB11, PDPK1,
SUDS3, MROH1, TCF3, GPIHBP1, DHRS7, COASY, LRRC75A, ZBTB33, LINC00917, RNF43, TMPRSS2, B4GALT1, RN7SL187P, FAM209B, RN7SL323P, RNY1P16, FASN, DHCR7, NADSYN1, MIR6754, SLC35G5, RAPGEF1, ETV3, SLC25A25-AS1, LBHD2,
TRDD1, SNORA70F, LTK, MIR1271, JRK, MIR1258, PSCA, MEG8, KXD1, DPAGT1, UBE3C, UBA3, DUT, AQP7, DOK3, SH2D4A, WSB2, MIR127, RGS9, CLPSL2, PCDH9
